Organism: Homo sapiens
Source: ChEA3 tissue library, lung
Content: genes co-expressed with the factor in samples of this tissue

Co-expressed genes (300):
ITGB6, MACC1, FNIP2, PARP14, HIPK3, ADGRF5, SPRED1, NR3C2, MAGI3, RALGAPA2, CADPS2, USP54, MYO1D, UTRN, DTX3L, RAPH1, ROS1, RAPGEF5, MPZL2, AFF1, FCHO2, SNX13, SGMS2, NDNF, ATP13A4,
ARRDC3, DOCK9, PTPN13, OCLN, MAP3K2, FAM20A, SLC34A2, TMPRSS2, ARSD, VPS13D, PATJ, WDFY3, ELK4, ACOX1, AKAP13, DYRK1A, MYO5C, LRIG3, AFDN, BLTP1, STEAP4, CASD1, DMXL1, DPYD, MACF1,
COBLL1, MECOM, GOLGB1, SNX30, CYP7B1, DOP1A, C3, SLK, KITLG, LRRK2, ANKRD50, EFCAB14, MYO6, ATP11A, CDK13, UBR3, ATP8A1, KMT2C, CCDC186, SPG11, RUNX1, RNF145, PLXNA2, NIPAL2, ARHGEF38,
FHIP1A, BMPR2, TMTC2, BRAF, AFF4, STAT3, HMCN1, VPS13C, CD2AP, NRSN1, ATOSA, GAB1, ZDHHC21, SHROOM4, DOCK4, VWA2, C4A, PLEKHG1, JMJD1C, BMP2K, IL1R1, LPP, KANSL1L, PIGR, SNX25,
C1orf116, KIAA1217, LRBA, ZNF254, ARFGEF3, USP53, RANBP2, ARHGEF12, NOD1, SLC15A2, CDKL2, IL6R, FGD4, AKAP9, CFTR, PLXDC2, INSR, TBC1D9, RAB11FIP1, FRS2, MED13, GAREM1, SGPP2, PARM1, HLF,
USP25, FAM13A, LMO7, BMP3, ZNF460, ZNF117, CACHD1, RNF180, XKRX, MAST4, PPP1R13B, ANK3, UNC13B, AHCYL2, NEBL, CPEB4, CAPN8, CTNNB1, IL6ST, SESTD1, FLRT3, CLIC6, SEL1L3, MPP7, KCNS3,
GPD1L, KDM7A, MRTFB, SCARB2, WNK1, NCOA2, PDZD2, KDR, KIF13B, CHD2, NAPSA, SHROOM3, RBM47, SYNE1, KIAA1671, GPC4, AQP3, SH3D19, TRIM2, MAOA, SECISBP2L, UBR2, PPP4R1, NEDD9, NUFIP2,
DST, ANOS1, SOS2, ARHGAP31, EP300, ZC3H11A, ATG2B, MARF1, RNF169, ESYT2, FNDC3B, CRYBG3, QKI, MTR, EPB41L5, TANC1, KIDINS220, CD302, ABHD2, NBEAL1, KLHL24, SON, LRRC31, ASH1L, IRX5,
MUC1, SERINC5, TMEM14EP, B4GALNT3, TEP1, GLS, BAZ2B, ATXN1, ACSL5, DIAPH2, LNX2, SPATA6, CFI, IKZF2, DLC1, DUSP6, PREX2, KIAA0319L, ABCA1, MAML2, STAM2, LNPEP, SKIL, IFNAR1, CHD9,
CPM, APOL6, RP11-507K12.1, CDC50B, DICER1, MON2, ARHGAP12, AQP4, MTRNR2L11, SPAG9, HIPK1, CEACAM6, ARHGEF5, ERAP1, AC098592.7, EVI5, ARL5A, MTMR3, CP, CDC42BPA, CFLAR, PPP1R12B, MTRNR2L1, MED13L, ITSN2,
TAPT1, PURB, CTSO, ZFYVE16, SDC4, SHE, LRIG1, MERTK, PURA, SESN3, ITPR3, PARP9, SLC6A14, MMP28, SENP6, REV1, ITPR2, SLFN5, CD46, RAD17P1, MALL, MBNL2, HELZ, GPBP1L1, PIK3C2A,
FRY, TANC2, ST3GAL5, MBIP, PHF3, IRF2BP2, EPC2, EPS8, HLA-DOA, ANKRD36C, ESRP2, CTDSP2, MCL1, AKAP11, ABCA3, FBXO38, HIVEP1, BRWD1, TBL1XR1, XIAP, CEP350, UBL3, TP53INP1, FAM184A, WWC3

Transcription factor: AHR (aryl hydrocarbon receptor)
